natriuretic peptide receptor activity (GO:0016941)
Mus musculus, miEAA, GO Annotations indirect mature

microRNAs (22):
mmu-miR-495-3p mmu-miR-1192 mmu-miR-381-3p mmu-miR-669n mmu-miR-374b-5p mmu-miR-599 mmu-miR-467f mmu-miR-466m-5p mmu-miR-592-5p mmu-miR-669m-5p mmu-miR-466i-5p mmu-miR-466l-5p mmu-miR-466j mmu-miR-466k mmu-miR-466h-5p mmu-miR-539-3p mmu-miR-466d-5p mmu-miR-340-5p mmu-miR-3065-5p mmu-miR-466n-5p mmu-miR-369-3p mmu-miR-669m-3p
